GO term: nucleosome
Species: Candida tropicalis MYA-3404
Database: Gene Ontology annotations
Description: A complex comprised of DNA wound around a multisubunit core and associated proteins, which forms the primary packing unit of DNA into higher order structures.
Identifier: GO:0000786
Parent terms: is a protein-DNA complex; part of chromatin
Child terms with annotated genes: CENP-A containing nucleosome (1)
Aspect: cellular component
Evidence codes: IEA electronic annotation

Genes annotated directly: part of, IEA (11):
- HTA3 (histone H2AZ)
- HHT21 (Hht21p)
- HHT1 (Hht1p)
- HTA2 (histone H2A)
- CTRG_04739 (uncharacterized protein)
- HHT2 (histone)
- CSE4 (centromeric DNA-binding histone H3-like protein)
- HHF1 (histone)
- HTB1 (histone H2B)
- HHF22 (histone)
- HTA1 (Hta1p)
